Organism: Homo sapiens
Source: Harmonizome dataset GO Molecular Function Annotations 2023
Set type: molecular function
Association: gene-molecular function associations from curated gene annotations
Measurement: association by literature curation

Genes (7):
ATR, MSH2, MSH6, MUTYH, PCNA, TREX1, WRN

Gene list: MutLalpha complex binding
Interacting selectively and non-covalently with the mismatch repair complex MutLalpha. (Gene Ontology, GO_0032405)
Link: http://amigo.geneontology.org/amigo/term/GO:0032405
